Organism: Homo sapiens
Source: miEAA, miRTarBase mature

microRNAs (2):
- hsa-miR-335-5p
- hsa-miR-124-3p

microRNA set: SPATA9
